# PMC9691391-7945884.f3.pdf-0-ENSG00000008196 TFAP2B

Organism: Homo sapiens
Source: Enrichr library Rummagene transcription factors
Set type: gene sets mined from supplementary tables of open-access papers
Resource: https://rummagene.com/

Genes (63):
ADAM12, APLP2, ARL6IP1, C7, CHGB, CLMP, CRABP2, DCN, DCX, DLK1, DOK4, EEF1A2, ENPP2, GPR50, H1-0, H3-3A, H3-5, H4C1, H4C11, H4C12, H4C13, H4C14, H4C15, H4C16, H4C2,
H4C3, H4C4, H4C5, H4C6, H4C8, H4C9, HERPUD1, HMGN2, HMOX1, HSPA5, ID1, LGR5, LUM, NRAS, OGA, PDIA6, PHLDA1, POPDC2, PSAT1, RGS16, SAMD11, SCARB2, SERPINF1, SHOX2, SLC38A2,
SLC3A2, SLC7A5, SOX11, STC2, TMSB10, TRIB3, TUBA1A, TUBA1B, TUBB4B, TXNIP, VEGFA, VGF, XPOT

Study: PMC9691391
